Organism: Homo sapiens
Source: Enrichr library GO Molecular Function 2026
Set type: genes annotated to a Gene Ontology molecular function
Resource: http://www.geneontology.org/

Genes (59):
- ANXA1 (annexin A1)
- ANXA2 (annexin A2)
- BAIAP2 (BAR/IMD domain containing adaptor protein 2)
- BAIAP2L1 (BAR/IMD domain containing adaptor protein 2 like 1)
- BSG (basigin (Ok blood group))
- CD200 (CD200 molecule)
- CD47 (CD47 molecule)
- CDC42EP1 (CDC42 effector protein 1)
- CDH5 (cadherin 5)
- CLDN19 (claudin 19)
- CLDN3 (claudin 3)
- CLDN6 (claudin 6)
- CLDN9 (claudin 9)
- CLSTN1 (calsyntenin 1)
- CLSTN2 (calsyntenin 2)
- CLSTN3 (calsyntenin 3)
- CNN3 (calponin 3)
- CNTN1 (contactin 1)
- CNTN2 (contactin 2)
- CNTN4 (contactin 4)
- CNTN5 (contactin 5)
- CNTN6 (contactin 6)
- CTNND1 (catenin delta 1)
- DSCAM (DS cell adhesion molecule)
- DSCAML1 (DS cell adhesion molecule like 1)
- EMB (embigin)
- EPCAM (epithelial cell adhesion molecule)
- ESAM (endothelial cell adhesion molecule)
- IGSF9 (immunoglobulin superfamily member 9)
- IZUMO1 (izumo sperm-oocyte fusion 1)
- JAM3 (junctional adhesion molecule 3)
- KRT18 (keratin 18)
- LRRC4 (leucine rich repeat containing 4)
- LRRC4B (leucine rich repeat containing 4B)
- LRRC4C (leucine rich repeat containing 4C)
- MYPN (myopalladin)
- NEXN (nexilin F-actin binding protein)
- NFASC (neurofascin)
- NINJ1 (ninjurin 1)
- NINJ2 (ninjurin 2)
- NPTN (neuroplastin)
- NRCAM (neuronal cell adhesion molecule)
- NTNG1 (netrin G1)
- NTNG2 (netrin G2)
- PAK4 (p21 (RAC1) activated kinase 4)
- PALLD (palladin, cytoskeletal associated protein)
- PDLIM1 (PDZ and LIM domain 1)
- PDLIM5 (PDZ and LIM domain 5)
- PKP3 (plakophilin 3)
- PLXNB3 (plexin B3)
- PPP1CA (protein phosphatase 1 catalytic subunit alpha)
- RAB10 (RAB10, member RAS oncogene family)
- ROBO3 (roundabout guidance receptor 3)
- ROBO4 (roundabout guidance receptor 4)
- S100A11 (S100 calcium binding protein A11)
- SIRPA (signal regulatory protein alpha)
- STXBP6 (syntaxin binding protein 6)
- TMOD3 (tropomodulin 3)
- TRIM29 (tripartite motif containing 29)

Set: Cell-cell Adhesion Mediator Activity (GO:0098632)
